CMK
Homo sapiens, Harmonizome dataset CCLE Cell Line Gene Mutation Profiles

Set type: cell line
Association: gene-cell line associations by mutation of gene in cell line
Measurement: gene mutation by hybrid capture sequencing

Genes (88):
- AAK1 (AP2 associated kinase 1)
- ABCC3 (ATP binding cassette subfamily C member 3)
- ACACB (acetyl-CoA carboxylase beta)
- AFF4 (ALF transcription elongation factor 4)
- AKAP9 (A-kinase anchoring protein 9)
- ALPK1 (alpha kinase 1)
- ASH2L (ASH2 like, histone lysine methyltransferase complex subunit)
- ATP10A (ATPase phospholipid transporting 10A (putative))
- AURKC (aurora kinase C)
- BIRC6 (baculoviral IAP repeat containing 6)
- BRCA2 (BRCA2 DNA repair associated)
- CACNB2 (calcium voltage-gated channel auxiliary subunit beta 2)
- CAD (carbamoyl-phosphate synthetase 2, aspartate transcarbamylase, and dihydroorotase)
- CDC42BPA (CDC42 binding protein kinase alpha)
- CHD1 (chromodomain helicase DNA binding protein 1)
- CIT (citron rho-interacting serine/threonine kinase)
- CLTCL1 (clathrin heavy chain like 1)
- COQ8A (coenzyme Q8A)
- CSF3R (colony stimulating factor 3 receptor)
- CSPP1 (centrosome and spindle pole associated protein 1)
- CTNNB1 (catenin beta 1)
- CYP1A2 (cytochrome P450 family 1 subfamily A member 2)
- DACH1 (dachshund family transcription factor 1)
- EIF2AK4 (eukaryotic translation initiation factor 2 alpha kinase 4)
- EIF3A (eukaryotic translation initiation factor 3 subunit A)
- EIF4G1 (eukaryotic translation initiation factor 4 gamma 1)
- EPHA3 (EPH receptor A3)
- EPHA6 (EPH receptor A6)
- ERBB3 (erb-b2 receptor tyrosine kinase 3)
- ETV1 (ETS variant transcription factor 1)
- FGFR3 (fibroblast growth factor receptor 3)
- FLI1 (Fli-1 proto-oncogene, ETS transcription factor)
- FLT4 (fms related receptor tyrosine kinase 4)
- GATA1 (GATA binding protein 1)
- GATA2 (GATA binding protein 2)
- HECW1 (HECT, C2 and WW domain containing E3 ubiquitin protein ligase 1)
- HNF1A (HNF1 homeobox A)
- ILK (integrin linked kinase)
- ISG15 (ISG15 ubiquitin like modifier)
- ITGB6 (integrin subunit beta 6)
- ITIH6 (inter-alpha-trypsin inhibitor heavy chain family member 6)
- ITPR2 (inositol 1,4,5-trisphosphate receptor type 2)
- KLK7 (kallikrein related peptidase 7)
- LRP2 (LDL receptor related protein 2)
- LTO1 (LTO1 maturation factor of ABCE1)
- MAMDC4 (MAM domain containing 4)
- MAML3 (mastermind like transcriptional coactivator 3)
- MAP3K14 (mitogen-activated protein kinase kinase kinase 14)
- MLLT3 (MLLT3 super elongation complex subunit)
- MYH10 (myosin heavy chain 10)
- NCAM1 (neural cell adhesion molecule 1)
- NCOA3 (nuclear receptor coactivator 3)
- NEK3 (NIMA related kinase 3)
- NFIA (nuclear factor I A)
- NOS2 (nitric oxide synthase 2)
- NPR1 (natriuretic peptide receptor 1)
- NR1H2 (nuclear receptor subfamily 1 group H member 2)
- PAX3 (paired box 3)
- PDCD11 (programmed cell death 11)
- PDE4DIP (phosphodiesterase 4D interacting protein)
- PDGFRA (platelet derived growth factor receptor alpha)
- PGGT1B (protein geranylgeranyltransferase type I subunit beta)
- PHKG1 (phosphorylase kinase catalytic subunit gamma 1)
- PIK3C2A (phosphatidylinositol-4-phosphate 3-kinase catalytic subunit type 2 alpha)
- PIP4K2A (phosphatidylinositol-5-phosphate 4-kinase type 2 alpha)
- PPARA (peroxisome proliferator activated receptor alpha)
- PRKCA (protein kinase C alpha)
- PRKDC (protein kinase, DNA-activated, catalytic subunit)
- RAC1 (Rac family small GTPase 1)
- RAD50 (RAD50 double strand break repair protein)
- RECQL4 (RecQ like helicase 4)
- ROCK2 (Rho associated coiled-coil containing protein kinase 2)
- RPS6KA5 (ribosomal protein S6 kinase A5)
- SIK1 (salt inducible kinase 1)
- SP140 (SP140 nuclear body protein)
- SSU72 (SSU72 homolog, RNA polymerase II CTD phosphatase)
- STAT5B (signal transducer and activator of transcription 5B)
- STIL (STIL centriolar assembly protein)
- STK25 (serine/threonine kinase 25)
- TAOK3 (TAO kinase 3)
- TEC (tec protein tyrosine kinase)
- TNNI3K (TNNI3 interacting kinase)
- TP53 (tumor protein p53)
- TRIM28 (tripartite motif containing 28)
- TRPS1 (transcriptional repressor GATA binding 1)
- TTN (titin)
- VEGFC (vascular endothelial growth factor C)
- WRN (WRN RecQ like helicase)
